GO term: clathrin-coated endocytic vesicle membrane
Species: Mus musculus
Database: Gene Ontology annotations
Description: The lipid bilayer surrounding a clathrin-coated endocytic vesicle.
Identifier: GO:0030669
Parent terms: is a clathrin-coated vesicle membrane; is a endocytic vesicle membrane; part of clathrin-coated endocytic vesicle
Child terms with annotated genes: clathrin coat of endocytic vesicle (14)
Aspect: cellular component
Evidence codes: IEA electronic annotation; ISO sequence orthology

Genes annotated directly (1):
- Tyrp1 (tyrosinase-related protein 1): located in, IEA; ISO

Further genes annotated to more specific terms (14):
- Ap2a2 (adaptor-related protein complex 2, alpha 2 subunit)
- Ston2 (stonin 2)
- Ston1 (stonin 1)
- Ap2a1 (adaptor-related protein complex 2, alpha 1 subunit)
- Epn2 (epsin 2)
- Ap2s1 (adaptor-related protein complex 2, sigma 1 subunit)
- Slc18a3 (solute carrier family 18 (vesicular monoamine), member 3)
- Eps15 (EGFR pathway substrate 15)
- Snap91 (synaptosomal-associated protein 91)
- Btbd8 (BTB domain containing 8)
- Tbc1d5 (TBC1 domain family, member 5)
- Ap2b1 (adaptor-related protein complex 2, beta 1 subunit)
- Sgip1 (SH3-domain GRB2-like (endophilin) interacting protein 1)
- Ap2m1 (adaptor-related protein complex 2, mu 1 subunit)
